Duplication of thumb phalanx
Homo sapiens, DisGeNET, all sources

UMLS: C4021370
Class: Anatomical Abnormality

Score 0.1 to 0.3 (5):
- ACTB (actin beta)
- ACTG1 (actin gamma 1)
- GLI3 (GLI family zinc finger 3)
- UBE2T (ubiquitin conjugating enzyme E2 T)
- KIF7 (kinesin family member 7)

Score below 0.1, mostly text-mined (1):
RRDX
